Organism: Rattus norvegicus
Source: miEAA, GO Annotations mature

microRNAs (1):
- rno-miR-126a-3p

microRNA set: positive regulation of MAPK cascade (GO:0043410)
